autosomal recessive intellectual developmental disorder 72
Drosophila melanogaster, Alliance of Genome Resources disease annotations

An autosomal recessive intellectual developmental disorder that has material basis in homozygous mutation in the METTL5 gene on chromosome 2q31.

Identifier: DOID:0080765
Synonyms: autosomal recessive mental retardation 72; MRT72
Parent terms: is a autosomal recessive intellectual developmental disorder
Evidence codes: IEA electronic annotation

Associated genes (1):
- Mettl5 (Methyltransferase like 5): implicated via orthology, IEA based on METTL5 (Hsa), mettl5 (Dre)
